PMC9538974-JCB 202111137 TableS3.xlsx-AD16 EX527 Down Genes GO BP-Unnamed 29
Homo sapiens, Enrichr library Rummagene signatures

Study: PMC9538974
Set type: gene sets mined from supplementary tables of open-access papers
Resource: https://rummagene.com/

Labelled down (18):
- COL1A1 (collagen type I alpha 1 chain)
- SNAI2 (snail family transcriptional repressor 2)
- AREG (amphiregulin)
- TMSB4X (thymosin beta 4 X-linked)
- PSMB2 (proteasome 20S subunit beta 2)
- TIMP1 (TIMP metallopeptidase inhibitor 1)
- ELANE (elastase, neutrophil expressed)
- SNAI1 (snail family transcriptional repressor 1)
- PRKAR2B (protein kinase cAMP-dependent type II regulatory subunit beta)
- RAMP2 (receptor activity modifying protein 2)
- COL3A1 (collagen type III alpha 1 chain)
- ALDH1A3 (aldehyde dehydrogenase 1 family member A3)
- NPR1 (natriuretic peptide receptor 1)
- PSME1 (proteasome activator subunit 1)
- HNMT (histamine N-methyltransferase)
- SERPINE1 (serpin family E member 1)
- PFKFB1 (6-phosphofructo-2-kinase/fructose-2,6-biphosphatase 1)
- PNP (purine nucleoside phosphorylase)
